Organism: Homo sapiens
Source: KEA3, KinomeScan library
Content: kinases bound by a drug in KINOMEscan assays

Kinases bound (128):
MARK1, AURKB, FLT3, ABL2, TYK2, MAPK7, MAP4K5, RPS6KA2, NUAK2, PTK6, TXK, DCLK1, PIK3CG, NTRK1, MKNK2, RPS6KA3, BRSK1, DDR2, HCK, STK24, RET, SBK3, PIP5K1C, TAOK3, TAOK1,
MARK3, TIE1, AMPK, JAK3, RIOK1, SRC, TAOK2, DSTYK, PHKG2, FGR, BLK, FGFR1, MARK4, AURKC, CSNK1E, CDK7, YES1, BMP2K, PLK4, PLK1, PIK3CA, M4K3, TNK1, KIT, IRAK1,
FYN, RPS6KA1, PKNB, CSF1R, SIK1, ERK3, JAK2, LCK, NUAK1, MTOR, RPS6KA6, CAMKK2, LRRK2, PIK3C2G, MAP3K3, STK33, PI42C, PIP5K1A, MAP4K2, GSK3B, RPS6KB1, TNK2, M3K12, M4K1, CSNK1G3,
M3K2, BRSK2, STK10, MP2K5, KPCD2, AAK1, FGFR3, KC1G1, RIOK3, RIPK1, FRK, ULK3, ULK1, STK16, BMPR1B, MET, MAP3K7, KC1G2, AXL, CSNK1A1, ACVR2B, TSSK1B, KPCD1, SLK, PIK3CD,
ULK2, MERTK, ABL1, MARK2, CLK2, STK25, KPCD3, FGFR4, JAK1, CASK, SIK2, ANKK1, DCLK2, RIPK4, ROS1, PIM2, FGFR2, SBK1, PIP4K2B, STK3, AURKA, CSNK1D, RIPK2, STK26, DDR1,
GAK, PAK3, EPHB6

Set: JWE-035
